Disease: CONSTRICTING BANDS, CONGENITAL
Species: Homo sapiens
Database: DisGeNET, all sources
UMLS: C0220724
Class: Congenital Abnormality

Score below 0.1, mostly text-mined (16):
- FGFR2 (fibroblast growth factor receptor 2)
- POR (cytochrome p450 oxidoreductase)
- CYP51A1 (cytochrome P450 family 51 subfamily A member 1)
- FGL1 (fibrinogen like 1)
- HPS1 (HPS1 biogenesis of lysosomal organelles complex 3 subunit 1)
- AP3B1 (adaptor related protein complex 3 subunit beta 1)
- BRCA2 (BRCA2 DNA repair associated)
- MAPK14 (mitogen-activated protein kinase 14)
- CYB5A (cytochrome b5 type A)
- DECR1 (2,4-dienoyl-CoA reductase 1)
- FANCD2 (FA complementation group D2)
- PSEN1 (presenilin 1)
- CXCR4 (C-X-C motif chemokine receptor 4)
- MBD2 (methyl-CpG binding domain protein 2)
- GDF11 (growth differentiation factor 11)
- FMN1 (formin 1)
